# L-glutamine catabolic process

Organism: Canis lupus familiaris
Source: Gene Ontology annotations
Aspect: biological process
Evidence codes: IBA biological aspect of ancestor; IEA electronic annotation

The chemical reactions and pathways resulting in the breakdown of L-glutamine.

Genes annotated directly (4):
- PYCR3 (pyrroline-5-carboxylate reductase 3): involved in, IEA
- GLS (glutaminase): involved in, IBA; IEA
- GLS2 (glutaminase 2): involved in, IBA; IEA
- ALDH18A1 (aldehyde dehydrogenase 18 family member A1): involved in, IEA

Identifier: GO:0006543
Synonyms: glutamine breakdown; glutamine catabolism; glutamine degradation
Parent terms: is a L-glutamine metabolic process; is a amino acid catabolic process; is a proteinogenic amino acid catabolic process
